Organism: Canis lupus familiaris
Source: Gene Ontology annotations
Aspect: biological process
Evidence codes: IEA electronic annotation; ISS sequence or structural similarity

Genes annotated directly (1):
- TRPV1 (transient receptor potential cation channel subfamily V member 1): involved in, IEA; ISS

GO term: response to capsazepine
Any process that results in a change in state or activity of a cell or an organism (in terms of movement, secretion, enzyme production, gene expression, etc.) as a result of a capsazepine stimulus.
Identifier: GO:1901594
Parent terms: is a response to nitrogen compound; is a response to oxygen-containing compound
